Organism: Drosophila melanogaster
Source: FlyEnrichr library GO Molecular Function 2018
Set type: genes annotated to a Gene Ontology molecular function

Genes (9):
Atet, CG17646, CG3164, CG31689, CG32091, CG4822, CG5853, CG9663, CG9664

Gene set: lipid-transporting ATPase activity (GO:0034040)
